# regulation of membrane depolarization during AV node cell action potential (GO:1905027)

Organism: Homo sapiens
Source: miEAA, GO Annotations mature

microRNAs (1):
- hsa-miR-208a-3p
